Organism: Homo sapiens
Source: PTMsigDB
Category: kinase substrate sites curated by PhosphoSitePlus

Substrates and sites (107):
- ABI1 (abl interactor 1): Y213
- ABL1 (ABL proto-oncogene 1, non-receptor tyrosine kinase): Y393; Y412
- ABL2 (ABL proto-oncogene 2, non-receptor tyrosine kinase): Y261
- AHSA1 (activator of HSP90 ATPase activity 1): Y223
- ANXA1 (annexin A1): Y21
- ARHGDIB (Rho GDP dissociation inhibitor beta): Y24; Y130
- ATR (ATR checkpoint kinase): Y291; Y310
- BCR (BCR activator of RhoGEF and GTPase): Y177
- BTK (Bruton tyrosine kinase): Y223
- CASP9 (caspase 9): Y153; Y397
- CAT (catalase): Y231; Y386
- CAV1 (caveolin 1): Y14
- CD19 (CD19 molecule): Y508
- CDC73 (cell division cycle 73): Y315; Y293; Y290
- CDKN1B (cyclin dependent kinase inhibitor 1B): Y88; Y89
- CEBPB (CCAAT enhancer binding protein beta): Y78
- CHCHD2 (coiled-coil-helix-coiled-coil-helix domain containing 2): Y99
- CRK (CRK proto-oncogene, adaptor protein): Y221; Y239; Y251
- CRKL (CRK like proto-oncogene, adaptor protein): Y207
- CTNNB1 (catenin beta 1): Y86; Y489; Y654
- CTTN (cortactin): Y486
- DCBLD1 (discoidin, CUB and LCCL domain containing 1): S657; S695; S697; Y665; Y589; Y600; S556; S693; Y540; S513; Y578; Y621; Y696; S535; Y652
- DCBLD2 (discoidin, CUB and LCCL domain containing 2): Y750; Y715; Y565; T756; S600; S598; Y655; S760; Y649; Y597; Y621; T679; Y677; S618; Y666; T593; T714; Y663; S599
- DDB1 (damage specific DNA binding protein 1): Y182; Y718
- DDX5 (DEAD-box helicase 5): Y593
- DNM1L (dynamin 1L): Y266; Y368; Y449
- EGFR (epidermal growth factor receptor): Y1092; Y1197; Y1016
- EMD (emerin): Y167
- ERCC6 (ERCC excision repair 6, chromatin remodeling factor): Y932
- ERRFI1 (ERBB receptor feedback inhibitor 1): Y394; Y395
- ESR1 (estrogen receptor 1): Y219; Y52
- ESR2 (estrogen receptor 2): Y36
- FHL2 (four and a half LIM domains 2): Y176; Y97; Y236; Y217
- FOXA1 (forkhead box A1): Y429; Y464
- GLO1 (glyoxalase I): Y136
- GMFG (glia maturation factor gamma): Y104
- GMNN (geminin DNA replication inhibitor): Y150
- GPX1 (glutathione peroxidase 1): Y98
- HDAC2 (histone deacetylase 2): Y222
- HIPK2 (homeodomain interacting protein kinase 2): Y367
- HRAS (HRas proto-oncogene, GTPase): Y137
- IRF3 (interferon regulatory factor 3): Y292
- JUN (Jun proto-oncogene, AP-1 transcription factor subunit): Y170
- JUNB (JunB proto-oncogene, AP-1 transcription factor subunit): Y182; Y173; Y188
- KAT5 (lysine acetyltransferase 5): Y294; Y44
- LASP1 (LIM and SH3 protein 1): Y171
- LGALS3 (galectin 3): Y107; Y79; Y118
- MAVS (mitochondrial antiviral signaling protein): Y30; Y71; Y9
- MDM2 (MDM2 proto-oncogene): Y394; Y276; Y405
- MDM4 (MDM4 regulator of p53): Y55; Y99
- MET (MET proto-oncogene, receptor tyrosine kinase): Y1349; Y1356
- MUC1 (mucin 1, cell surface associated): Y1243
- MYC (MYC proto-oncogene, bHLH transcription factor): Y74; Y32
- MYLK (myosin light chain kinase): Y1449; Y792; Y464; Y231; Y846; Y1635; Y611; Y556; Y1575
- NCK1 (NCK adaptor protein 1): Y105
- NCOA3 (nuclear receptor coactivator 3): Y1357
- NFAT5 (nuclear factor of activated T cells 5): Y143
- NFKBIA (NFKB inhibitor alpha): Y305
- NOS3 (nitric oxide synthase 3): Y81
- NOX5 (NADPH oxidase 5): Y476; Y478
- NUMA1 (nuclear mitotic apparatus protein 1): Y1774
- OTULIN (OTU deubiquitinase with linear linkage specificity): Y56
- P12532: Y153
- PDGFRB (platelet derived growth factor receptor beta): Y970; Y686; Y934
- PDHA1 (pyruvate dehydrogenase E1 subunit alpha 1): Y301
- PDK1 (pyruvate dehydrogenase kinase 1): Y243
- PIK3AP1 (phosphoinositide-3-kinase adaptor protein 1): Y513; Y594; Y570; Y694; Y553
- PLCG1 (phospholipase C gamma 1): Y1003; Y771
- PLEKHG2 (pleckstrin homology and RhoGEF domain containing G2): Y489
- PLK1 (polo like kinase 1): Y445; Y217; Y425
- PLSCR1 (phospholipid scramblase 1): Y69; Y74
- PPARG (peroxisome proliferator activated receptor gamma): Y78; Y102
- PRKD1 (protein kinase D1): Y463
- PRKN (parkin RBR E3 ubiquitin protein ligase): Y143
- PSMA7 (proteasome 20S subunit alpha 7): Y106; Y153
- PXN (paxillin): Y118; Y31
- PYCARD (PYD and CARD domain containing): Y146
- RACK1 (receptor for activated C kinase 1): Y52
- RAD51 (RAD51 recombinase): Y54; Y315
- RAD52 (RAD52 DNA repair protein): Y104
- RAD9A (RAD9 checkpoint clamp component A): Y28
- RAPGEF1 (Rap guanine nucleotide exchange factor 1): Y504
- RB1 (RB transcriptional corepressor 1): Y805
- RBM39 (RNA binding motif protein 39): Y95; Y99
- ROBO1 (roundabout guidance receptor 1): Y1038; Y1114; Y1073
- RTCB (RNA 2',3'-cyclic phosphate and 5'-OH ligase): Y316; Y306; Y475
- SNCA (synuclein alpha): Y125; Y39
- SNW1 (SNW domain containing 1): Y292; Y433; Y430
- SORBS2 (sorbin and SH3 domain containing 2): Y59; Y573; Y175; Y50; Y164
- SPTLC1 (serine palmitoyltransferase long chain base subunit 1): Y164
- SRCIN1 (SRC kinase signaling inhibitor 1): Y396; Y264
- STK3 (serine/threonine kinase 3): Y81
- STK4 (serine/threonine kinase 4): Y433
- STX17 (syntaxin 17): Y157
- TBX21 (T-box transcription factor 21): Y305; Y220; Y266
- TOP1 (DNA topoisomerase I): Y268
- TP63 (tumor protein p63): Y290; Y149; Y171
- TP73 (tumor protein p73): Y99
- TRIM33 (tripartite motif containing 33): Y1048; Y524; Y610
- TUBG1 (tubulin gamma 1): Y443
- VAV1 (vav guanine nucleotide exchange factor 1): Y174; Y267
- WAS (WASP actin nucleation promoting factor): Y291
- WASF3 (WASP family member 3): Y151; Y486; Y337; Y248
- YAP1 (Yes1 associated transcriptional regulator): Y407; Y357
- YY1 (YY1 transcription factor): Y254
- ZAP70 (zeta chain of T cell receptor associated protein kinase 70): Y319
- ZNF746 (zinc finger protein 746): Y137

Kinase: Abl/ABL1
